Book syndrome
Homo sapiens, Enrichr library Rare Diseases GeneRIF ARCHS4 Predictions

Set type: genes associated with a disease
Resource: https://www.ncbi.nlm.nih.gov/gene/about-generif

Genes (200):
PLA2G10 SLC11A1 BST1 SLC12A9 SCLY CA5A LILRA2 CCL17 CCDC88B TLR8 ZNF556 KCNG4 PTAFR RNF215 OR6W1P TRPV1 CSF1R RASGRP4 CHST12 RP11-153M7.3 CLEC18B OPRD1 LILRA6 RINL VENTX
SPN LAIR1 WDFY4 IL6R SUSD3 FGL2 IGSF6 TRIM73 AC005758.1 ZNF675 GATA4 FCGR2C SLC27A3 SLC15A3 CFP RUFY4 PSTPIP1 CD300LB ANKRD13D LILRA5 BPI FMNL1 S100A8 ZDHHC8BP SPI1
SLC24A4 RP11-307A17.2 CROCCP3 CSF2RB ABCA7 ADGRG3 SIRPB2 SAG ITGB2 C2orf92 IGHMBP2 CRX CYBB KCNE3 APBA3 RTL9 SCIMP HELB PTPRE ZNF366 ORAI2 CCR1 SLC9A4 APOBR TMEM26
RPS12P2 MRC1 FGD2 INHA WDR97 YWHAQP5 SIGLEC10 ARL11 VN1R51P SIRPB1 PLCB2 FFAR2 ZBTB8A SPG7 NPL CYB561A3 RP5-1000K24.2 CTSS MAGEB3 FATE1 KCNMB1 MATR3 RP11-844P9.2 HSFX2 KB-1980E6.2
PLXNC1 SERPINA5 TMEM167B MR1 AP5B1 NCKAP1L CNR2 AC156455.2 MEFV LAPTM5 TBXA2R WDR90 CES5AP1 STX11 HCK TMEM91 CLEC4E MAN2B1 ITGAX PLEKHM1P1 KCNK13 IL12RB1 KCNJ5 ARRB2 NAIP
PDCD6IPP2 RPS6KA5 FAM221A ZBTB8B SIGLEC14 CLEC4M NFAM1 FCRL5 OSCAR ZNF793 C5AR2 CD84 ADGRE4P RNFT2 AP4S1 ADCY7 TREML2 CORO7 CLEC10A TCF23 LILRB3 PGLYRP1 MANSC1 ALOX5 PADI4
EMILIN2 LIPA PILRA CD209 NPFFR1 PLBD1 TBXAS1 STXBP2 CR1 S100A9 PRAM1 CEACAM8 MYO1F TSLIG3C RP11-44F14.1 ADA2 HINFP NLRP12 CYTH4 LRRC25 AC006116.14 HRH2 MAFF AOAH MAP3K15
CD1A NLRC4 C2orf81 IL17RA AMHR2 ADGRE2 SIGLEC9 IL10RA NCF2 MNT ARAP1 SLC43A2 OPA3 RETN HK3 FCAR CLEC7A PPM1M NOD2 FCN1 THEMIS2 CD1B ALOX15 C5AR1 FGR
